Transcription factor: ZFPM2 (zinc finger protein, FOG family member 2)
Species: Homo sapiens
Database: ChEA3 tissue library, brain
Content: genes co-expressed with the factor in samples of this tissue

Co-expressed genes (300):
NFIB, ZBTB18, NFIA, GLCE, BCL11A, FSTL5, NEUROD6, TCF4, BCL11B, FOXG1, MYT1L, AMER2, RCAN3, HEY1, MPPED2, TBR1, AC024162.2, PDE1A, EPHA5, ALPK1, SLA, NOL4, GPR12, BICD1, CORO2B,
RP11-1264N5.1, PHIP, CCSAP, RP11-98D18.7, SHISA6, NUDT3, FEZF2, GRIA1, EMX1, RPL12P24, ST18, PGAP1, AKT3, ADD2, GS1-259H13.7, SEZ6, CCSER1, CDK5R1, SPMAP1, CREB5, LHX2, RUNX1T1, RNF112, PUM2, H3-3B,
DISP2, KCNQ3, HECW1, SYT4, PNPT1, RELN, DMRT3, CICP9, MYO5B, ZEB2, RP11-39H3.1, STMN1, DAB1, KCND2, RASGRP1, SH3GL2, ARRDC5, NEUROD1, PABPC1P11, GABRA6, CPN2, SPTB, CELF2, KAT6B, PHACTR1,
CLK1, ANKRD36, TLE2, PPP1R17, CALB2, USP32P2, PAK5, TRMT9B, HMGN5, NPTX1, PPFIA4, ASTN2, FAT2, PRKCA, GRM4, CRTAM, CDH7, GRIK2, SPHKAP, RIMKLB, SLC25A27, ST8SIA5, CBLN3, TMEM178A, UNC79,
SLC1A6, GRAMD1B, IL16, TMEM229B, FCF1P7, DGKG, TSPAN5, NEUROG2, NYAP2, KAZN, PTPRK, SOX11, BHLHE22, PTPN4, EFR3B, NPIPA1, EIF4A2, CEP170, GRIA3, DPYSL2, OGA, CEP15, STXBP5, EIF4E2P1, NFIX,
TIAM1, GRM1, RP11-153M3.1, DDX3Y, SPTLC3, AUTS2, EOMES, ELAVL4, NTRK3, SYNE2, GRIN2C, CTD-2554C21.2, CBFA2T3, RP11-552E4.3, RGS7, ARHGEF33, ANKRD36C, NXPH3, MIR9-1HG, PIK3CA, PRR35, SNAP91, TBC1D24, CAMKK2, ZNF292,
CYRIA, PTCHD1, TOB1, KDM5D, WSCD2, CHGB, ALS2, CA10, MTSS1, PLCXD3, IRF2BP2, CLVS2, ZNF677, CKB, ZNF471, TPH2, SYBU, DACT1, ATP6V1G2, CALN1, SOCS7, WDR5B, SRRM4, RP11-20I20.1, EZH1,
NHLH2, MCF2L, CPT1B, NR2E1, SCD5, ZP2, AP3B2, RAPGEF2, RNF182, MYO6, DNM3, FOXO3, MARK1, GARNL3, OR4A14P, THUMPD1, MSRA, CHN2, ARHGEF3, KIFAP3, SLCO5A1, SLC9A6, DAO, KLHL32, ADAM22,
SPOCK1, STXBP1, MTCO2P19, RNF144A, PM20D1, NIPAL3, CNTNAP2, CCDC88B, ATP2B2, MAP1B, GAS7, GABRD, SPIRE1, PKD1P6, LCN8, PPIP5K1, THSD7A, CPEB4, NBEA, KIT, DPY19L2P1, DOCK4, PRDM2, INSR, SH3BP5,
TMEM151B, AC138969.4, ANKH, TRIM2, LINC02898, EIF4EP1, KCNC1, PAPOLA, PPM1A, COLEC11, BMPR2, RAD50, ABLIM1, SLC12A5, GRIP1, UNC13C, KCNK1, PVALB, SHANK2, TNXB, NRXN1, HTN1, LANCL1, AC011155.1, NMNAT2,
SMG1, SYT6, CFAP69, TIGD1, KLF9, VCPIP1, CAMK4, ZNF519, GNG13, FOS, H2AC10P, SLC22A31, CBX7, TSPYL1, SETBP1, TPCN1, MICAL2, GOLGA7B, PDE4DIP, IQSEC3, SRGAP2, RASGRF1, AMY2B, BSN, PKD1,
EPM2AIP1, KIAA0513, ENO2, NECAP1, LRRC3B, SPOCK2, RAB37, GABBR1, SMAD9, KCNK9, CEP85L, PRSS51, POGZ, CKMT1B, MTCL2, POU6F1, SLC5A1, SCAPER, ZFYVE28, PER3, PSD3, KLHL28, RPS6KL1, RB1CC1, ADCYAP1R1
